Organism: Homo sapiens
Source: Probes & Drugs

Targets (15):
- ABCB11 (ATP binding cassette subfamily B member 11): biochemical pActivity 5.14; cellular pActivity 5.14
- ABCC3 (ATP binding cassette subfamily C member 3): cellular pActivity 4.68
- ABCC4 (ATP binding cassette subfamily C member 4 (PEL blood group)): cellular pActivity 4.08
- AGTR1 (angiotensin II receptor type 1): biochemical pActivity 8.89
- AGTR2 (angiotensin II receptor type 2): biochemical pActivity 4.01
- CYP3A4 (cytochrome P450 family 3 subfamily A member 4): biochemical pActivity 4.8
- EDNRA (endothelin receptor type A): biochemical pActivity 5.0
- GAA (alpha glucosidase): biochemical pActivity 6.35
- HTR2B (5-hydroxytryptamine receptor 2B): cellular pActivity 4.46
- JUN (Jun proto-oncogene, AP-1 transcription factor subunit): other
- LMNA (lamin A/C): biochemical pActivity 6.4
- LTB4R2 (leukotriene B4 receptor 2): cellular pActivity 6.39
- MAPK1 (mitogen-activated protein kinase 1): biochemical pActivity 4.7
- PDE3A (phosphodiesterase 3A): biochemical pActivity 5.39
- SLC10A1 (solute carrier family 10 member 1): inhibitor; biochemical pActivity 4.92

Compound: IRBESARTAN
